# glutamate 5-kinase activity

Organism: Caenorhabditis elegans
Source: Gene Ontology annotations
Aspect: molecular function
Evidence codes: IEA electronic annotation

Catalysis of the reaction: L-glutamate + ATP = L-glutamyl 5-phosphate + ADP + H+.

Genes annotated directly (1):
- alh-13 (Glutamate 5-kinase): enables, IEA

Identifier: GO:0004349
Parent terms: is a phosphotransferase activity, carboxyl group as acceptor; is a amino acid kinase activity
